Organism: Homo sapiens
Source: Enrichr library DisGeNET
Set type: genes associated with a disease
Resource: https://www.disgenet.org

Genes (13):
AFP BCL2 CDKN1C CIB2 CORO1A EGFR ERBB3 HLA-DRB1 KHDC3L LEP NLRP7 PSMB9 TP53

Gene list: Hydatidiform Mole, Partial
